Organism: Homo sapiens
Source: Enrichr
Each entry lists genes read from a pathway figure of a published paper.

## PMC3210079 F8
Genes: SMAD3, NOTCH2, SMAD1, TWIST1, HES1, EPHA4

## PMC3210466 F1
Genes: RHEB, PTEN, TSC2, TSC1, DISC1, RICTOR, MTOR

## PMC3213160 F3
Genes: IL5, BCR, IL7, EPO, ATM, EGFR, IL3

## PMC3213398 F7
Genes: NFS1, ISCA1, NEU1, NFU1, ISCU, IBA57

## PMC3213687 F2
Genes: RHEB, TSC2, BRAF, RICTOR, MTOR

## PMC3213765 F20
Genes: MYCN, BMP2, SHH, ID1, MB, ID2, ATOH1

## PMC3214144 F1
Genes: PDGFRA, GSK3B, CD4, MMP2, MMP9, HIF1A, FOXP3

## PMC3215281 F7
Genes: PCNA, ERCC1, FEN1, OGG1, XPA

## PMC3216277 F1
Genes: ABCG8, TG, MTTP, ABCG5, ACAT3, ACAT2

## PMC3216694 F1
Genes: PC, NR1I3, MAG, CA1, PCX, SRF, LPP, LPA

## PMC7867545 F10
Genes: CTSB, TSG101, LAMP2, LAMP1, CTSL, CTSD

## PMC3217183 F5
Genes: NRAS, KIT, GNA11, MITF, HRAS, BRAF

## PMC3217209 F1
Genes: AKT1, PIR, VCAM1, MTOR, APOB

## PMC3218720 F2
Genes: TLR2, IL1B, TLR9, HMGB1, TLR4

## PMC3218875 F2
Genes: CD40, LTBR, TRAF1, TRAF3, TRAF2, RELB

## PMC3219052 F1
Genes: EGF, PAK1, GRB2, EGFR, NCK1

## PMC3220493 F6
Genes: WNT10B, GSK3B, LRP6, LRP5, FGF2, ATF4, RUNX2

## PMC2219551 F7
Genes: DUOX1, SP1, MUC5AC, TGFA, EGFR

## PMC3221733 F3
Genes: CDK4, MYC, CDK2, RICTOR, EGFR

## PMC3222852 F1
Genes: APC, RHEB, KIF13B, PTEN, TSC2, TSC1, MTOR

## PMC3223252 F7
Genes: CEBPA, MMP2, MYC, FSHR, TIMP2

## PMC3224437 F4
Genes: ELOVL2, PC, SCD, ELOVL6, PCX, FAS, FADS2, FADS1

## PMC3224542 F1
Genes: PPME1, ANP32A, PPP2R2A, LCMT1, PIN1, PPP2CA

## PMC3225017 F3
Genes: SRC, HGF, MET, GRB2, ICAM1, CD44

## PMC3226388 F3
Genes: EEF2K, RHEB, RPS6, PDCD4, TSC2, TSC1, MTOR

## PMC3228010 F1
Genes: BAD, BAX, EEF2, MTOR, RAF1

## PMC3228878 F1
Genes: SRC, LRP1, AKT1, LRP6, LRP5

## PMC6885792 F3
Genes: EGF, MYOF, SRF, MRTFB, MRTFA, EGFR

## PMC3229968 F1
Genes: RELA, LTB, TAB3, TAB2, TAB1, RELB

## PMC3229968 F3
Genes: RHEB, PTEN, TSC2, TSC1, PDK1, SIRT1, MTOR

## PMC3229969 F2
Genes: GAB1, FRS2, GRB2, PDK1, MDM2

## PMC3230300 F2
Genes: DAO, AR, EGF, ERBB2, BAX, ELK1, EGFR, ICAM1

## PMC3230307 F1
Genes: RHEB, MLST8, PTEN, TSC2, TSC1, MTOR

## PMC3230308 F1
Genes: UVRAG, PTEN, TSC2, TSC1, AMBRA1, MTOR, ATG13, PML

## PMC3230808 F7
Genes: EBP, ARNT, CYP1A1, TRPV1, AHR, CPZ

## PMC3231999 F1
Genes: TLR2, TLR1, IRF1, C5, GSK3B, CXCR4, TCN1, RAC1

## PMC3233269 F1
Genes: PC, PCX, PTEN, LPP, PLD1, MTOR, LPA

## PMC3233269 F9
Genes: PC, GAA, LPP, PLD1, LPA

## PMC3233287 F2
Genes: PIK3CA, PTEN, TSC2, TSC1, GRB2, IGF1R

## PMC5803919 F1
Genes: TFR2, HFE, IL6R, HAMP, ERFE, BMP6


Collection: PFOCR Pathways 2023
